FOXA1 (forkhead box A1)
Homo sapiens, ChIP-Atlas target genes

Method: ChIP-seq peaks within 1 kb of the transcription start site, averaged over public experiments; at most 1,000 genes are listed

Genes ranked by mean peak score (1000):
SAXO2, EFL1, DNPEP, SLC45A4, TRIB1, ECT2, RHOH, PCMTD1, HIBADH, FBXL18, VILL, WDR48, SCN11A, MACROD1, TPRG1L, ANP32E, PRRT1B, FCHO2, HACL1, BTD, GRAMD1A, KLHL18, KIF9, RNF213, PNPLA7,
ETV5, MYADM, LFNG, GLYATL1, EAPP, ELOF1, TNFAIP1, IFT20, YIPF4, ZNF282, AKAP1, TBL1X, EZH1, BLTP3B, CBFA2T2, SPIC, SSTR5, LSR, GSTP1, SPDEF, DUSP11, CXCL8, AHCY, MCM7, AP4M1,
EXPH5, NBR1, TLE3, ZBTB42, HBP1, HID1, LIN52, ALDH6A1, TDP1, EFCAB11, NEK7, UGT2B10, CTSF, JADE2, FMN1, NUDT3, H3-3B, FEZF1, SMIM31, MB, BTG1, BCAR3, CITED2, SEPTIN9, NEBL,
EPS15, C1QTNF9, LLGL2, KRT18, ZFP62, TFAP4, CDC25C, UGT2B15, SRI, PKP1, MTMR14, TBX3, SZRD1, TRIQK, ITGB5, CAMLG, PIH1D1, TRMT61A, DHRS3, JAK1, PAX6, SIRT4, RGPD6, RGPD5, ZNF24,
EXOSC2, HNRNPF, UBALD2, CDCA7L, FRAT1, RANBP2, EIF2AK1, RNF145, CBLL1, CLIC1, LRP12, PELI2, CYP3A43, ENOX2, TFF3, IFT43, TGIF1, CFAP90, ZBTB10, NKAP, KLKB1, LNPEP, TXNIP, PRR15L, TP53INP2,
FAM53C, YTHDC1, SELENOP, DHX40, OSBPL6, BCAS3, LARP4, KCTD3, MAP3K13, PSMD7, ZNF281, RNF26, RFESD, MSH2, BATF, KRT4, DUSP10, NR2F2, CAPN13, PRKRIP1, MAML3, PIK3AP1, SOX12, SELENBP1, DUSP22,
KLF6, INTS5, EPS8L2, FDFT1, ISX, APOD, PNLIPRP1, PPDPF, SLC22A10, TBC1D17, AKT1S1, OVOL2, UGT2B28, UGT2B11, ZWILCH, RPL4, LRP10, PUS10, TSPAN33, RBFOX2, PI4K2A, MDM2, C11orf24, MARCHF5, CPEB3,
DECR1, ABCA5, RNF212B, PRKG2, FGD4, NEDD4L, PPOX, FIGN, SORBS3, TLE4, TTC21B, GOLT1A, HERPUD1, CDK12, DYNLRB2, OSR2, TMEM167B, ATP6V0E1, ZNF585A, LGALS8, GRB7, PAX9, ATF6, PHF3, PON1,
INTS1, ZNF182, SPACA5, C21orf58, PCNT, NOP14, GRK4, ATOSA, EFNA1, CEP15, ZNF408, ARHGAP1, MAX, ARIH1, PERCC1, FRAT2, CREBL2, FOCAD, MAZ, ARRDC2, CFAP45, LAMTOR1, VNN3P, PLEKHM3, SBDS,
SNX10, NAALADL2, HK1, NINJ1, ZNF250, HGD, AHCYL2, GRAMD1C, CTSL, FOXD3, RIF1, DEK, C15orf61, ADARB1, SPIDR, SRPK1, DUSP6, XAB2, LRRC36, TCP11L2, FAM107B, KIF25, ATAD2, REPS1, NEDD4,
RALBP1, FIS1, TARP, RICTOR, FOXP1, SEMA3E, PAIP2B, RPH3AL, ANK3, DORIP1, MAST4, TMPRSS13, ZNF585B, ESR1, TMEM232, GPR108, ZFP36L2, SMC1B, RIBC2, SLC11A2, SORT1, CYTH1, CUL4B, PIK3CA, RNF19A,
ATP8A1, MACROD2, SLITRK6, STARD10, STRIP1, ABHD4, COMMD3-BMI1, COMMD3, TPTE2, TTC3, SGK3, HSP90AA1, UBL7, ABTB1, COLEC12, SLC26A2, C17orf58, ARIH2, DNAH5, OTUD1, S100A13, WDR20, CHTOP, NDUFAF6, CCNE2,
ELK3, DHTKD1, BPNT1, GTSF1L, BTBD8, ELAPOR2, CTBP2, SH3BP4, DNAJC12, EHF, MARCHF8, FAM53B, ZBTB37, CXCL13, HMCN1, PPP2R5E, PDE4D, XRN1, PIGP, CNNM3, ARHGAP28, ANKRD28, FAM13A, GATA6, TXNRD2,
HYKK, TAF10, ISG20, ZNF274, C18orf63, REP15, PPP1R15A, TRIM49D2, SMIM15, SYBU, CNOT6, RGS3, TRIM49D1, GDF15, RAB40B, AGR2, ZNF487, YPEL3, TYW1, KANSL3, CHIC2, KIAA0408, GLO1, ERCC6, DNMBP,
KIZ, ABT1, KLF9, TFF1, TSC22D4, WDR46, PFDN6, PDGFB, SYT1, LRCH4, FBXO24, ZNF17, ZNF3, GREB1, UBE3C, TSPAN4, ITPRID1, HBA1, PABPC4L, EPC2, CRISP3, GLUL, PRR18, KLF5, SLC35H1,
MOK, UBALD1, HEXIM1, ZER1, NEMP1, UHRF2, RAB7A, EXO1, JPH1, EIF2B5, SLC12A6, CFAP126, SERINC3, FRMPD2, ING3, MTNR1A, PHLDA1, PLXNA2, IRF2BPL, AGAP3, KCND3, PRR3, GNL1, PSAP, MMP10,
STX18, JUNB, EMC8, COX4I1, CTXN3, ACP3, SPAST, NFIB, MBNL2, WRN, PURG, ZNF148, TMEM123, TMEM140, CPOX, ZG16B, PTPRH, HABP2, P2RY6, ACKR4, RAD21, CFAP54, POLR3E, MBNL1, TERF2IP,
HTATSF1, KARS1, RAPGEF3, UAP1, CTDSP2, YAF2, CD109, EPRS1, DAAM1, SPDYE10, CFAP157, HMGB2, CCDC146, SLC29A3, HOXC4, ASNSD1, ASDURF, HOXC6, PDE1B, CHRNA2, CLCN5, PMEPA1, CCNE1, NKIRAS1, C16orf89,
PHF8, NR1D2, HES1, KLF7, CDKL3, ECH1, UBE2B, SEC14L1, C9orf152, UBQLN1, RP1, ZSWIM4, SPDYE14, SERINC4, ZNF233, PGM3, ZSWIM8, TSEN34, MBOAT7, NDUFA6, STK35, ARID5B, PLA2G2A, NEDD1, ATP9A,
SNRPE, SULT2B1, BAZ2A, NDST4, APOL2, RTN2, INPP4B, SMPD3, DDX49, COPE, ASB8, AMTN, TASOR, MPZL3, ARHGAP24, USP54, MYT1, SDCBP2, ZC3H6, TIMM9, KIAA0586, ARAP2, NUP210L, PCNP, TELO2,
IFT46, BOLA1, ZSCAN18, ASF1B, BSG, RHOBTB1, VIPR1, OGA, CNPPD1, RETREG2, ZBTB2, BCAS2, WDR74, RORC, KRTAP3-1, TNIP1, GALNT3, CYRIB, C1QTNF6, TRADD, FBXL8, PMAIP1, RCAN3, CD46, SLC39A1,
ZGRF1, LARP7, TRIM44, CCDC91, CREB3L4, CIC, RSRC1, RBM41, TIGD2, AKT2, GTF3C2, AASDH, GMFB, ZFX, DGLUCY, KDM6A, NPAS1, ARRDC3, EFR3A, ZNF484, RPS6KA5, PPFIBP2, DTNA, RSBN1L, GGACT,
CFAP43, ZNF485, FUNDC2, XPO7, MAPRE2, RFFL, NUB1, WASF2, PLPP3, DPAGT1, ZNF444, AKAP10, CNST, TFB2M, ZC3H14, EIF2S2, IFT74, SEMA3C, LRRC31, DTD2, SQSTM1, TPD52, FUZ, SETD7, G2E3,
MMP25, STX2, PSMD3, ZDHHC2, MCEE, COBLL1, OTOR, MPHOSPH10, PPT2, BFSP1, JMY, KRAS, PLCB4, PSMB1, LIMA1, TBP, HIPK1, C1orf116, ZNF362, TTC39A, ATP6V0B, ZNF687, KLHL38, KLHL2, IKBIP,
APAF1, KLC2, KIAA1217, TIPARP, TRAPPC13, EEF2K, SHLD3, KCNMB2, DBI, C2orf76, RNF44, NUPR1, TRIM23, MARCHF6, SGMS2, HEXIM2, ING4, COPRS, YAE1, TNRC18, GLUD1, HDAC7, DDX19B, TTC34, TESK2,
SLC16A3, PKM, VEPH1, ASAH1, GPR176, PREX1, DHX8, MID1, PPM1A, CIB3, SYTL5, ACBD5, NRM, SLC39A10, OSBPL2, STAG2, SLC39A7, RXRB, PRDM11, PNPLA1, MTRNR2L2, DGAT1, RASA3, DLG2, DHX36,
HPN, ATP6V1G1, MTRFR, CTDSPL2, MTRNR2L8, RAD23B, RTN3, IL22RA2, MYB, MACIR, CHN2, CDYL, HSPA1B, AURKB, PLA2G2C, RNASE4, ANG, RAB4A, TFDP2, RRP12, TEX261, COG3, TMEM9, RACGAP1, KLHDC2,
FGL2, UEVLD, GP2, LRATD2, BCAS1, F7, ANO2, PXK, BCL2L13, RHOBTB3, TMPRSS11F, SUCLG1, WDR19, ARHGAP11A-SCG5, ARHGAP11A, PHAX, LRRC2, FOXQ1, TIA1, SATB1, NR1H3, ACP2, USP49, MAN2A1, CLDN8,
MCM4, PRKDC, DBT, BUB1B, KLF4, MYPN, TAF4B, PRDX3, CSRP1, NAB2, GBP3, RASSF6, PTCH1, ZDHHC17, PUM2, IQCH, AAGAB, SYN3, MZT2A, H3-3A, IBA57, ANAPC15, ADIPOQ, PLAC8, TANK,
CYP2R1, FBXL3, FOXP2, RGS22, ATG2A, ANKRD22, UMAD1, KDM3A, WDR45, MCM6, F2, GRK7, RBM22, VPS52, RPS18, TTC7B, BTC, MBTPS1, PCBP1, EPB41L1, CTNNA1, ZC3H12C, RIGI, PRAME, DAB1,
ZHX1-C8orf76, ZHX1, OMA1, BEST3, CALD1, SPIN4, DHRS4L1, HMGCR, PTK2B, SH3D19, SPAG1, PPP1R2, PHLPP1, CRBN, POM121L2, GALNT18, LUC7L2, SLC5A6, ATRAID, DST, CXXC5, MTUS1, STK11, NDUFS2, PKIB,
POLK, CERT1, RAD52, TCF7L2, GANAB, PIGK, RALYL, TSG101, PRICKLE1, METTL24, MB21D2, BMPR1B, TNPO1, CCNP, ZNF383, KRTAP5-7, WEE1, PCBD1, RPS27L, PSMA6, EIF2AK3, DHRS7B, STEAP2, ANKUB1, MRPL36,
MED30, SIAH1, ZNF688, MYO10, HMGB1, COX7A2L, NFYC, MFSD6, FDX2, MRS2, GPRC5C, RTN4IP1, QRSL1, SLC26A7, RMI2, SERPINB6, HOXC9, IQGAP2, DNAJC25-GNG10, DNAJC25, ESRP1, CTTN, ZFP91, STAT1, GRAMD2B,
ASPA, CTDP1, NUDT2, KIF24, TMCO4, ANO3, PTMS, L2HGDH, DMAC2L, LPXN, ZW10, RAET1E, MSH5, PPIH, CD55, SH3KBP1, RABGAP1L, TMEM177, TM4SF1, INSIG2, MEI4, SNRPN, SDR39U1, MXD4, MRPS35,
SLC44A4, TLL1, NFE2L1, PLS1, DDR1, IL17F, SHLD1, H2AC19, H2AC18, TSC1, GFI1B, EVPL, SLC2A12, RBM47, DOP1B, ANKRD1, RAPGEF4, SI, INTS9, HMBOX1, XDH, PRDM1, TSPAN8, HYAL4, RNF39,
FBXO16, DYRK4, HGSNAT, KLF2, KEAP1, INKA2, PMEL, CDK2, CHD1, DENND5B, MRPS14, TOR2A, ALG1L1P, SLAIN2, SLC38A2, CCNDBP1, ST3GAL6, CHMP4C, HERC5, ZMYND8, ELL, ZNF195, ANXA6, KHNYN, CBLN3,
RPL23A, MANBA, GFOD1, DAB2IP, FMR1, PRRT1, CNBP, TGFBR2, CELA2A, MTURN, CMIP, CSDE1, ZNF395, CDC23, TMEM192, PARS2, TIMM13, RUFY1, PJA2, PRUNE2, AKT3, TTI2, PSMB2, MTHFD2L, TAL2,
H2BC21, TMEM154, RORA, RNF122, LMAN2L, H2BC11, H2AC11, ZSCAN32, ZNF174, DNAJC21, LACTB2, PRR23E, RPL18A, UGT2B7, WASHC3, HEPACAM2, CROT, TOR1AIP1, JAKMIP1, MYL12A, ALG10, NRL, DCAF11, GLRX2, EIF2AK2,
COQ8A, IKBKG, ADGRG6, TPP2, H2BC5, IKZF3, HSF1, DNAJB12, ATG2B, MTR, TUBA1B, FOXA2, MPDU1, LOC100996842, JHY, SMARCA2, PIK3C2A, TTC14, BRD3, LRP1, NEO1, VEZF1, SLC25A16, SPRY1, CIART,
SMAD4, IFRD1, CDK3, NR2F1, DACT3, SYNE2, VPS4B, MAK, VWA2, SFXN3, PDZD7, ZCCHC8, MBP, CSNK1E, SRARP, TKFC, DDB1, GIPR, H2AZ2, SLC25A26, LCORL, KIF20A, SLC22A23, CDKAL1, RETREG1
